Phenotype: Congenital localized absence of skin
Species: Homo sapiens
Database: Human Phenotype Ontology gene annotations
Identifier: HP:0007383
Synonyms: Congenital localised absence of skin; Congenital localised skin absence; Congenital localized skin absence
Parent terms: is a Aplasia/Hypoplasia of the skin

Genes with this phenotype in their diseases (9):
- UBA2 (ubiquitin like modifier activating enzyme 2): Aplasia cutis congenita (ORPHA:1114, very frequent)
- LAMC2 (laminin subunit gamma 2): junctional epidermolysis bullosa Herlitz type (OMIM:226700)
- LAMA3 (laminin subunit alpha 3): junctional epidermolysis bullosa Herlitz type (OMIM:226700)
- BMS1 (BMS1 ribosome biogenesis factor): Aplasia cutis congenita (ORPHA:1114, very frequent)
- LAMB3 (laminin subunit beta 3): junctional epidermolysis bullosa Herlitz type (OMIM:226700)
- COL7A1 (collagen type VII alpha 1 chain): epidermolysis bullosa with congenital localized absence of skin and deformity of nails (OMIM:132000)
- PLEC (plectin): Aplasia cutis congenita (ORPHA:1114, very frequent)
- ITGB4 (integrin subunit beta 4): Aplasia cutis congenita (ORPHA:1114, very frequent)
- DLL4 (delta like canonical Notch ligand 4): Aplasia cutis congenita (ORPHA:1114, very frequent)
